# PMC9928866-Table1.DOCX-11-NR4A2 2 NR4A2

Organism: Homo sapiens
Source: Enrichr library Rummagene transcription factors
Set type: gene sets mined from supplementary tables of open-access papers
Resource: https://rummagene.com/

Genes (19):
MNX1, GATA3, SRF, EBF1, RUNX1, BRCA1, TEAD1, PHOX2B, ZNF354C, NEUROD1, NR6A1, HOXA1, SPIB, NFKB1, FOXM1, SOX4, HLF, YY1, IRF8

Study: PMC9928866
